FSH signaling pathway(Homo sapiens)
Homo sapiens, Harmonizome dataset WikiPathways Pathways 2014

Link: http://www.wikipathways.org/instance/WP2035_r78536
Set type: pathway

Genes (27):
RPS6KB2, BDNF, SGK1, RAF1, SRC, H3-4, MAPK3, MAPK1, EIF4EBP1, RHEB, CREB1, AREG, CGA, RPS6, TSC2, FOXO1, CYP19A1, APPL1, PRKCA, MAPK14, RPS6KB1, GRK6, FSHB, MTOR, PRKACA,
FSHR, AKT1
